Organism: Homo sapiens
Source: Harmonizome dataset HPO Gene-Disease Associations
Set type: phenotype
Association: gene-phenotype associations by mapping disease genes to disease phenotypes
Measurement: association by data aggregation

Genes (73):
CASR, MTHFR, STAT4, MT-ND1, ATL1, APP, MT-ND4, MT-TS2, NOD2, MT-CO1, MT-TS1, HBB, HLA-DPB1, JAK2, FMR1, LIFR, GLA, IL23R, SEPTIN9, MT-ND6, MT-TL1, MT-TH, NAGA, ALAD, AMN,
MT-CO2, MT-ND5, MT-TF, SLC12A1, SLC12A3, CTSC, TP53, PMS2, AIP, TET2, KCNJ1, PRRT2, LYST, TNFRSF1A, IL10, SH2B3, KCNQ3, MT-TW, HLA-B, CALR, PRTN3, MSH6, MT-TQ, GBE1, PTPN22,
KCNQ2, TNXB, MT-CO3, THPO, MPL, SPTLC2, IL12RB2, HMBS, PMP22, MEFV, TLR4, DNASE1L3, SCN4A, CBLIF, CTLA4, SCN2A, SLC2A1, GNA11, C4A, CUBN, MLH1, MSH2, CACNA1A

Gene set: paresthesia
Abnormal sensations such as tingling, pricking, or numbness of the skin with no apparent physical cause. (Human Phenotype Ontology, HP_0003401)
Link: http://compbio.charite.de/hpoweb/showterm?id=HP:0003401
